positive regulation of renal sodium excretion (GO:0035815)
Mus musculus, miEAA, GO Annotations indirect mature

microRNAs (24):
mmu-miR-466e-5p, mmu-miR-124-3p, mmu-miR-1192, mmu-let-7b-5p, mmu-miR-362-5p, mmu-miR-466i-5p, mmu-miR-466d-5p, mmu-miR-3062-5p, mmu-miR-30e-5p, mmu-miR-181a-5p, mmu-let-7d-5p, mmu-miR-466p-5p, mmu-miR-5098, mmu-miR-466a-5p, mmu-miR-495-3p, mmu-miR-324-3p, mmu-miR-105, mmu-miR-24-3p, mmu-miR-466k, mmu-miR-15a-5p, mmu-miR-466l-5p, mmu-miR-301b-3p, mmu-miR-34b-5p, mmu-miR-1187
